TRNT1 (Homo sapiens): relations recorded in curated interaction databases

TRNT1 interacts with ACOT13 (BioGRID) [PMID 26344197]; ANXA3 (BioGRID) [PMID 35831314]; ATIC (BioGRID) [PMID 26344197]; BASP1 (BioGRID) [PMID 22863883]; BRD4 (BioGRID) [PMID 32416067]; CASP9 (IntAct) [PMID 25519916]; CFTR (IntAct) [PMID 36012204]; CLNS1A (BioGRID) [PMID 22863883]; CLPP (BioGRID) [PMID 32628020]; CPOX (BioGRID) [PMID 26344197]; CTBP2 (BioGRID) [PMID 22863883]; CTSA (BioGRID) [PMID 26344197]; DOC2A (BioGRID) [PMID 33961781]; DPYD (BioGRID) [PMID 26344197]; EPSTI1 (BioGRID) [PMID 33961781]; EZR (BioGRID) [PMID 22863883]; GNPDA1 (BioGRID) [PMID 22863883]; GOLGA4 (BioGRID) [PMID 33961781]; GRN (IntAct) [PMID 32814053]; H1-3 (BioGRID) [PMID 33961781]; H2AZ1 (BioGRID) [PMID 22863883]; H2AZ2 (BioGRID) [PMID 22863883]; HNRNPL (BioGRID) [PMID 28611215]; MC1R (BioGRID) [PMID 22863883]; MPRIP (BioGRID) [PMID 33961781].
TRNT1 interacts with MTMR4 (BioGRID) [PMID 33961781]; MTX3 (BioGRID) [PMID 33961781]; MVK (BioGRID) [PMID 33961781]; MYC (BioGRID) [PMID 35013218]; MYCN (BioGRID) [PMID 35013218]; NARS2 (IntAct/BioGRID) [PMID 28514442, 33961781]; NR2C2 (BioGRID) [PMID 30463901]; NTNG1 (BioGRID) [PMID 33961781]; OGFOD1 (BioGRID) [PMID 22863883]; PLEKHA4 (BioGRID) [PMID 31091453]; PRKCA (BioGRID) [PMID 33961781]; PRKN (BioGRID) [PMID 35256949]; PYGL (BioGRID) [PMID 22863883]; RAD23A (BioGRID) [PMID 22863883]; SELENBP1 (BioGRID) [PMID 33961781]; SH3BP1 (BioGRID) [PMID 26344197]; TBCE (BioGRID) [PMID 22863883]; TIPARP (BioGRID) [PMID 35439318]; TRIM67 (BioGRID) [PMID 36215168]; TRMT10C (IntAct/BioGRID) [PMID 28514442]; TXNDC17 (BioGRID) [PMID 22939629]; UBA6 (BioGRID) [PMID 22863883]; UBXN1 (BioGRID) [PMID 22863883]; USP5 (BioGRID) [PMID 22863883]; WFS1 (IntAct) [PMID 32814053].